Organism: Homo sapiens
Source: Rat Genome Database disease ontology annotations
Evidence codes: IAGP association of genotype and phenotype

Genes annotated directly (2):
- CCND2 (cyclin D2): IAGP from ClinVar PMID:25741868
- DHX16 (DEAH-box helicase 16): IAGP from ClinVar; IAGP from OMIM; IAGP from ClinVar PMID:25741868; 2 more

Disease: Neuromuscular Oculoauditory Syndrome
Identifier: DOID:9004696
Synonyms: neuromuscular disease and ocular or auditory anomalies with or without seizures; NMOAS
Parent terms: is a auditory system disease; is a neuromuscular disease; is a eye disease
